Organism: Canis lupus familiaris
Source: Gene Ontology annotations
Aspect: molecular function
Evidence codes: IEA electronic annotation

Genes annotated directly (1):
- SLC43A2 (solute carrier family 43 member 2): enables, IEA

GO term: L-isoleucine transmembrane transporter activity
Enables the transfer of L-isoleucine from one side of a membrane to the other. L-isoleucine is (2R*,3R*)-2-amino-3-methylpentanoic acid.
Identifier: GO:0015188
Parent terms: is a neutral L-amino acid transmembrane transporter activity; is a L-amino acid transmembrane transporter activity; is a branched-chain amino acid transmembrane transporter activity
